Organism: Homo sapiens
Source: miEAA, miRTarBase mature

microRNAs (5):
- hsa-miR-216a-5p
- hsa-miR-4330
- hsa-miR-4668-5p
- hsa-miR-5584-5p
- hsa-miR-589-3p

microRNA set: KRTAP6-1
